specification of anterior mesonephric tubule identity
Sus scrofa, Gene Ontology annotations

The process in which the tubules of the anterior mesonephros acquire their identity.

Identifier: GO:0072168
Parent terms: is a specification of mesonephric tubule identity; part of anterior mesonephric tubule development
Aspect: biological process
Evidence codes: IEA electronic annotation

Genes annotated directly (1):
- OSR1 (odd-skipped related transcription factor 1): involved in, IEA
